# D-glucose transmembrane transporter activity (GO:0055056)

Organism: Homo sapiens
Source: miEAA, GO Annotations indirect mature

microRNAs (210):
hsa-miR-103a-3p, hsa-miR-106a-5p, hsa-miR-106b-5p, hsa-miR-107, hsa-miR-10a-5p, hsa-miR-10b-5p, hsa-miR-1179, hsa-miR-1182, hsa-miR-1200, hsa-miR-122-5p, hsa-miR-1225-3p, hsa-miR-1227-3p, hsa-miR-1249-5p, hsa-miR-1255a, hsa-miR-1255b-5p, hsa-miR-1262, hsa-miR-1277-5p, hsa-miR-1286, hsa-miR-129-5p, hsa-miR-1291, hsa-miR-1296-5p, hsa-miR-132-3p, hsa-miR-1321, hsa-miR-143-3p, hsa-miR-147a,
hsa-miR-148a-3p, hsa-miR-148b-3p, hsa-miR-149-5p, hsa-miR-150-5p, hsa-miR-1538, hsa-miR-1587, hsa-miR-15a-5p, hsa-miR-15b-5p, hsa-miR-16-5p, hsa-miR-183-5p, hsa-miR-190a-3p, hsa-miR-1914-5p, hsa-miR-195-5p, hsa-miR-208a-5p, hsa-miR-208b-5p, hsa-miR-2113, hsa-miR-214-5p, hsa-miR-22-3p, hsa-miR-223-3p, hsa-miR-223-5p, hsa-miR-24-3p, hsa-miR-26b-5p, hsa-miR-2909, hsa-miR-29a-3p, hsa-miR-29b-3p,
hsa-miR-29c-3p, hsa-miR-3064-5p, hsa-miR-3121-5p, hsa-miR-3135b, hsa-miR-3149, hsa-miR-3153, hsa-miR-3154, hsa-miR-3155a, hsa-miR-3155b, hsa-miR-3184-3p, hsa-miR-320a-3p, hsa-miR-324-3p, hsa-miR-335-5p, hsa-miR-34a-5p, hsa-miR-3620-5p, hsa-miR-3652, hsa-miR-365a-3p, hsa-miR-365b-3p, hsa-miR-3663-3p, hsa-miR-3665, hsa-miR-3674, hsa-miR-3907, hsa-miR-3943, hsa-miR-424-5p, hsa-miR-4251,
hsa-miR-4267, hsa-miR-4268, hsa-miR-4286, hsa-miR-4310, hsa-miR-4323, hsa-miR-4324, hsa-miR-4329, hsa-miR-4430, hsa-miR-4434, hsa-miR-4436a, hsa-miR-4448, hsa-miR-4464, hsa-miR-4492, hsa-miR-4498, hsa-miR-4499, hsa-miR-4505, hsa-miR-4510, hsa-miR-4516, hsa-miR-4524a-5p, hsa-miR-4524b-5p, hsa-miR-4531, hsa-miR-4638-5p, hsa-miR-4641, hsa-miR-4654, hsa-miR-4656,
hsa-miR-4662a-5p, hsa-miR-4675, hsa-miR-4701-5p, hsa-miR-4708-5p, hsa-miR-4709-3p, hsa-miR-4715-3p, hsa-miR-4739, hsa-miR-4741, hsa-miR-4745-3p, hsa-miR-4747-3p, hsa-miR-4748, hsa-miR-4756-5p, hsa-miR-4769-5p, hsa-miR-4770, hsa-miR-484, hsa-miR-490-5p, hsa-miR-497-5p, hsa-miR-498-5p, hsa-miR-5000-3p, hsa-miR-5001-5p, hsa-miR-5008-3p, hsa-miR-500a-5p, hsa-miR-500b-3p, hsa-miR-501-3p, hsa-miR-5010-3p,
hsa-miR-5011-5p, hsa-miR-502-3p, hsa-miR-503-5p, hsa-miR-504-3p, hsa-miR-5087, hsa-miR-5089-5p, hsa-miR-511-3p, hsa-miR-5187-5p, hsa-miR-539-5p, hsa-miR-544b, hsa-miR-548ac, hsa-miR-548as-3p, hsa-miR-548bb-3p, hsa-miR-548d-3p, hsa-miR-548h-3p, hsa-miR-548m, hsa-miR-548z, hsa-miR-5584-5p, hsa-miR-5586-5p, hsa-miR-5587-3p, hsa-miR-562, hsa-miR-5681a, hsa-miR-5703, hsa-miR-574-5p, hsa-miR-576-3p,
hsa-miR-5787, hsa-miR-606, hsa-miR-6077, hsa-miR-6088, hsa-miR-6127, hsa-miR-6129, hsa-miR-6130, hsa-miR-6133, hsa-miR-619-5p, hsa-miR-646, hsa-miR-6504-5p, hsa-miR-6506-5p, hsa-miR-6514-3p, hsa-miR-6514-5p, hsa-miR-6515-5p, hsa-miR-657, hsa-miR-6728-5p, hsa-miR-6733-5p, hsa-miR-6737-3p, hsa-miR-6739-5p, hsa-miR-6760-5p, hsa-miR-6761-5p, hsa-miR-6769a-3p, hsa-miR-6771-3p, hsa-miR-6772-3p,
hsa-miR-6782-5p, hsa-miR-6784-3p, hsa-miR-6797-5p, hsa-miR-6802-3p, hsa-miR-6807-5p, hsa-miR-6811-3p, hsa-miR-6818-5p, hsa-miR-6821-5p, hsa-miR-6829-5p, hsa-miR-6835-3p, hsa-miR-6838-5p, hsa-miR-6842-3p, hsa-miR-6847-3p, hsa-miR-6853-5p, hsa-miR-6857-3p, hsa-miR-6862-3p, hsa-miR-6867-5p, hsa-miR-6870-3p, hsa-miR-6873-5p, hsa-miR-6880-5p, hsa-miR-6882-3p, hsa-miR-6886-5p, hsa-miR-7106-5p, hsa-miR-7157-3p, hsa-miR-7157-5p,
hsa-miR-7515, hsa-miR-762, hsa-miR-766-5p, hsa-miR-767-5p, hsa-miR-873-3p, hsa-miR-892c-5p, hsa-miR-92a-1-5p, hsa-miR-92a-3p, hsa-miR-93-5p, hsa-miR-98-5p
